# positive regulation of phosphoprotein phosphatase activity (GO:0032516)

Organism: Mus musculus
Source: miEAA, GO Annotations indirect mature

microRNAs (49):
- mmu-let-7b-5p
- mmu-let-7e-5p
- mmu-miR-105
- mmu-miR-1194
- mmu-miR-124-3p
- mmu-miR-129-1-3p
- mmu-miR-129-2-3p
- mmu-miR-149-5p
- mmu-miR-150-5p
- mmu-miR-17-3p
- mmu-miR-1896
- mmu-miR-1a-3p
- mmu-miR-24-3p
- mmu-miR-291a-3p
- mmu-miR-291a-5p
- mmu-miR-291b-5p
- mmu-miR-294-3p
- mmu-miR-295-3p
- mmu-miR-29a-3p
- mmu-miR-29b-1-5p
- mmu-miR-302a-3p
- mmu-miR-302b-3p
- mmu-miR-302d-3p
- mmu-miR-3064-5p
- mmu-miR-3074-2-3p
- mmu-miR-3085-3p
- mmu-miR-3087-3p
- mmu-miR-30a-5p
- mmu-miR-30b-5p
- mmu-miR-30c-5p
- mmu-miR-30d-5p
- mmu-miR-30e-5p
- mmu-miR-3106-5p
- mmu-miR-3110-5p
- mmu-miR-344d-3p
- mmu-miR-344e-3p
- mmu-miR-3470a
- mmu-miR-3470b
- mmu-miR-3471
- mmu-miR-375-3p
- mmu-miR-384-5p
- mmu-miR-410-3p
- mmu-miR-5101
- mmu-miR-5125
- mmu-miR-5127
- mmu-miR-546
- mmu-miR-653-5p
- mmu-miR-713
- mmu-miR-758-3p
